Organism: Drosophila melanogaster
Source: TransmiR v3, ChIP-seq

Level 1: binding at a predicted promoter (43):
dme-mir-310, dme-mir-iab-8, dme-mir-311, dme-mir-4915, dme-mir-312, dme-mir-7, dme-mir-4953, dme-mir-2496, dme-mir-4956, dme-mir-4949, dme-mir-4962, dme-mir-4972, dme-mir-313, dme-mir-965, dme-mir-281-1, dme-mir-992, dme-mir-4946, dme-mir-9c, dme-mir-124, dme-mir-999, dme-mir-9374, dme-mir-9380, dme-mir-4960, dme-mir-276a, dme-mir-4942,
dme-mir-2498, dme-mir-1015, dme-mir-2493, dme-mir-9b, dme-mir-10404, dme-bantam, dme-mir-79, dme-mir-9375, dme-mir-33, dme-mir-306, dme-mir-991, dme-mir-4957, dme-mir-9379, dme-mir-iab-4, dme-mir-4969, dme-mir-4944, dme-mir-1003, dme-mir-281-2

Transcription factor: Scm (Sex comb on midleg)
